Gene set: Neurofibroma
Species: Homo sapiens
Database: Enrichr library Rare Diseases GeneRIF ARCHS4 Predictions
Set type: genes associated with a disease
Resource: https://www.ncbi.nlm.nih.gov/gene/about-generif

Genes (200):
ABL1, ACIN1, ACTN1, ACTN4, ADAM9, ADIPOR2, AFF4, AHCTF1, ANKRD52, ANLN, ANO6, AP2B1, AP3D1, APP, ARHGAP11A, ARHGAP35, ATP13A3, ATP2A2, BAG6, BLTP2, CALR, CANX, CAPN2, CAPRIN1, CARM1,
CCAR2, CCDC47, CCND1, CDC42BPB, CEP55, CHD4, CKAP5, CLIC4, CLTC, CNOT1, CNOT12, CTNNA1, CTNND1, CYFIP1, DAG1, DDB1, DDX42, DHX9, DYNC1H1, EEF2, EIF3A, EIF3B, EIF4B, EIF4G1, EIF4H,
ERF, ESYT2, ETF1, FAM120A, FAM168B, FLII, FLNA, FLNB, FOXM1, FUBP3, GALNT2, GANAB, GATAD2A, GBF1, GCN1, GNB1, GNG12, GPR107, GTF3C1, HDGF, HDLBP, HEATR1, HIRA, HMGXB3, HNRNPL,
HNRNPU, HNRNPUL1, HSPA9, HUWE1, HYOU1, ICMT, ILF3, INCENP, INPPL1, INTS1, IPO5, IPO7, ITGB1, ITPRID2, KDM3B, KDM5C, KHSRP, KIF13A, KIF5B, KIFC1, KIRREL1, KPNB1, LAMC1, LARP1, LASP1,
LMNA, LMNB1, LMNB2, LONP1, LRPPRC, LRRC59, MAP4, MAPKAP1, MLEC, MPRIP, MTOR, MYH9, MYO1C, MYOF, NACC1, NCAPD2, NCAPG2, NDST1, NFE2L1, NIBAN2, NOMO1, NOP9, NOTCH2, NPLOC4, NSD2,
NSUN2, NUP153, NUP205, NUP98, OSBP, PHRF1, PICALM, PIEZO1, PIP5K1A, PKM, PLCB3, PLXNB2, POLR2A, PRKDC, PRPF8, PRRC2A, PSMD2, PSMD3, PTBP1, PTPN11, RACGAP1, RAD23B, RALGAPB, RANGAP1, SEC61A1,
SENP3, SHC1, SLC38A2, SLC39A7, SLC4A2, SLC7A1, SMG5, SND1, SNRNP200, SNX33, SP1, SPTBN1, SSRP1, STIP1, STRN, SUPT6H, SURF4, SZRD1, TAF15, TAOK2, TASOR2, TCF20, TEAD1, TM9SF3, TMEM63B,
TNPO1, TPM4, TPX2, TRAF7, TRIM28, TRIO, TRIP12, TRRAP, U2AF2, UBE3C, UBP1, UBQLN1, UBR4, UGGT1, UPF1, USP5, VARS1, XPO1, XPOT, YBX1, YKT6, ZC3H7B, ZDHHC5, ZFP91, ZNF664
